GO term: organomineral extracellular matrix
Species: Gallus gallus
Database: Gene Ontology annotations
Description: An extracellular matrix consisting of a densely packed organomineral assembly in which the mineral phase represents the majority of the material by weight.
Identifier: GO:1990377
Parent terms: is a specialized extracellular matrix
Aspect: cellular component
Evidence codes: IDA direct assay

Genes annotated directly (2):
- Q9PRS8: located in, IDA PMID:10780658
- TF (transferrin (ovotransferrin)): located in, IDA PMID:10780658
